Organism: Homo sapiens
Source: Enrichr library Rummagene signatures
Set type: gene sets mined from supplementary tables of open-access papers
Resource: https://rummagene.com/

Labelled up (726):
ABCA3, ABCA7, ABCB1, ABCB10, ABCD1, ABCG5, ABHD18, ABHD2, ABLIM1, ABR, ACACB, ACAP1, ACE, ACE2, ACER3, ACOX1, ACTA1, ACYP2, ADK, ADM, ADPRM, AGPAT3, AGPAT4, AGR2, AKR1B10,
AKR1B15, ALDH1A1, AMN, AMY1A, AMY1B, AMY1C, AMY2A, AMY2B, ANGPTL4, ANK3, ANXA2, ANXA2P2, AP2A2, AP3M1, AP3M2, AP5M1, APBA3, APLNR, APOA1, APOBEC1, APOC3, APOL1, APOL2, APOL3, APOL4,
AQP11, AQP7, AQP7B, AQP7P3, ARFGAP3, ARHGDIG, ARIH1, ASPA, ATF3, ATF5, ATOH1, ATOSA, ATOSB, ATP11B, ATP2A3, ATP2C2, ATP5F1A, ATP6V0A2, ATP8A1, B3GALT4, B3GALT5, B3GNT3, BACE2, BBLN, BCL6,
BCO2, BCR, BHLHE40, BLOC1S5, BLOC1S6, BMP5, BNIP2, BNIP5, BORCS6, BORCS7, BST1, BTG2, C2, C3, CA13, CA3, CA4, CABP2, CACNA1D, CAMTA2, CAP1, CAPN15, CAPN9, CAPNS1, CASP3,
CASP4, CASP5, CASP9, CBR3, CBS, CCKAR, CCL5, CCN2, CD163, CD36, CD8A, CDC42BPB, CDC42EP2, CDC42EP5, CDK18, CDKL2, CDKN1A, CDKN2A, CDKN2B, CDR2, CDS1, CDS2, CEBPA, CEBPB, CEL,
CELA1, CGN, CGREF1, CHD2, CHP2, CHST2, CIDEB, CIITA, CILK1, CKB, CLCA1, CLCN2, CLDN3, CLIC5, CLMN, CLN8, CLPS, CLSTN1, CLU, CMPK2, COL1A2, COPZ2, CORO1A, CORO1C, CORO2A,
COTL1, COX7A1, CPA1, CPB1, CPE, CPEB3, CRAT, CREB3, CRY2, CRYBG2, CSF1R, CSRNP1, CST6, CTAGE1, CTAGE15, CTAGE4, CTAGE6, CTAGE8, CTAGE9, CTRL, CTSB, CTSL, CTSO, CTSV, CTTN,
CXADR, CXCL16, CXCL5, CXCL6, CYP27A1, CYP2D6, CYP2D7, CYP2U1, CYP4A11, CYP4A22, CYP4F3, CYP51A1, CYTH1, CYTH2, DAP, DBP, DDAH1, DDIT3, DDX39A, DDX60, DGAT2, DGKA, DHRS1, DHX34, DHX58,
DLG3, DNAJB2, DOCK5, DPEP1, DPP4, DSG2, DUSP1, DUSP6, DUSP8, EDN3, EEF2K, EEPD1, EFNA1, EFNB2, EGLN3, EIF2AK1, EIF2AK3, ELANE, ELMO2, ELOVL6, EMC9, EMP1, ENTPD5, EPB41L3, EPHA1,
EPS8, EPS8L2, EPS8L3, ERMP1, ERO1A, ERP27, ERP44, EVPL, F11R, FAAH, FABP1, FABP6, FAM114A1, FAM221A, FAM3B, FAM3D, FAM53B, FAM78A, FBXW2, FDFT1, FKBP11, FLOT1, FLVCR2, FMO5, FN1,
FOS, FOSL2, FXYD1, G0S2, GABARAPL1, GABARAPL3, GABBR1, GADD45A, GADD45B, GADD45G, GALE, GATA5, GATM, GBA1, GCG, GCLC, GCNT1, GDAP2, GFI1, GGA1, GGT1, GGT2P, GGT3P, GGTLC1, GGTLC2,
GGTLC3, GHDC, GINM1, GIP, GLO1, GNA11, GNA13, GNAI1, GNG12, GNMT, GNPDA1, GOSR1, GOT1, GP1BB, GP2, GPC4, GPD1, GPD2, GPR107, GPR27, GPR35, GPT, GPX2, GRAMD4, GRK2,
GSDMC, GSN, GSR, GSTA1, GSTA2, GSTA3, GSTA5, GSTK1, GTPBP2, GUCA2B, GUK1, GZMB, GZMH, H1-2, H2AC18, H2AC19, H6PD, HAGH, HAL, HCK, HELZ2, HEPACAM2, HGFAC, HIF1A, HLA-DMA,
HLA-DMB, HLA-DQA1, HLA-DQA2, HLA-DQB1, HLA-DQB2, HLF, HMGCS1, HNF1B, HOXA5, HP, HPGD, HPR, HSD17B2, HSD17B6, HSD17B7, HSPA1B, HYAL2, IAPP, IER5, IFI27, IFI27L1, IFI27L2, IFIT1, IFIT1B, IFIT3,
IGSF23, IGSF9, IL10RB, IL13RA1, IL15, IL17RC, IL33, IL33R, INS, INSIG2, IP6K1, IRAK4, IRF1, IRF7, ITGA3, ITGB5, ITIH4, ITPKA, ITPRID2, JAK2, JKAMP, JUN, JUNB, KCNK5, KCTD5,
KDELR3, KHNYN, KIF3B, KIFC2, KLF3, KLF7, KLK5, KLK6, KLK9, KRT12, KRT20, LAMA3, LAMB3, LDB3, LETM1, LGALS1, LGALS3, LGALS8, LIPA, LIPH, LITAF, LMNA, LPAR3, LPIN1, LPIN2,
LSS, LTB4R, LTC4S, LY6E, LYST, MACIR, MAFF, MAOB, MAP4, MAP4K5, MAPK6, MAPK8, MARK2, MATK, MB21D2, MCFD2, MCL1, MCUB, MCUR1, ME1, MEP1B, MFAP1, MFSD6L, MIA2, MIDN,
MIEN1, MIMS2, MKNK1, MLPH, MMP10, MMP15, MMP2, MOB4, MPZL3, MS4A10, MS4A8, MST1R, MT1X, MT2A, MTF1, MTM1, MTPN, MTTP, MUC1, MVD, MVP, MYO18A, MYO7A, NAB2, NAIP,
NATD1, NCBP3, NDEL1, NDFIP1, NDUFS5, NEK3, NEU1, NHERF1, NOL4L, NPDC1, NR1H4, NRP2, NUCB2, OAS1, OAS2, OASL, OCLN, ODR4, OGA, OGDH, OPLAH, OPTN, OSBPL6, OSGIN1, OTUD7B,
P2RX4, P4HA1, PABIR1, PAH, PARD6B, PARM1, PCSK5, PCSK7, PCSK9, PCYT2, PDE2A, PDE6D, PDE7A, PDE9A, PDGFRB, PDLIM2, PER1, PFKFB2, PGD, PHYKPL, PIGB, PIK3C2A, PIM1, PIP5K1B, PKD1,
PKLR, PLA2G1B, PLA2G6, PLCG2, PLEK, PLEKHG1, PLXNB2, PMM1, PMP22, PNLIPRP1, PNLIPRP2, POR, POU2AF2, PPP1R16A, PPY, PRDX2, PREB, PRKAR1A, PRKCA, PRKCZ, PROC, PROCR, PRRG2, PRSS1, PRSS2,
PRSS3, PRSS3P2, PRXL2A, PSTPIP2, PTGER3, PTK6, PTPRE, PTPRR, PYCR1, PYY, PYY3, RAB20, RAB21, RAB2A, RAB37, RAB3D, RAB4A, RAB6A, RAB6C, RAB6D, RAB7A, RBPJL, REEP3, REG1A, REG1B,
REG3A, REG3G, RELB, REP15, RETREG1, RFNG, RHBDF1, RHBG, RNASE1, RNF103, RNF114, RNF181, RNF19A, RORA, RPL17, RRAS, RRBP1, S100A6, SAA1, SAA2, SACK1E, SACK1G, SAMHD1, SCAMP1, SCT,
SDCBP2, SDCCAG8, SEC14L1, SEC14L2, SEC22C, SEC61A1, SECISBP2L, SEMA7A, SERHL, SERHL2, SERP1, SERPINB1, SERPINB5, SERPINH1, SERPINI2, SFN, SFTPC, SGK2, SGMS2, SGPL1, SLC11A2, SLC12A7, SLC12A8, SLC15A1, SLC1A1,
SLC20A1, SLC22A23, SLC22A3, SLC26A3, SLC27A4, SLC28A3, SLC2A1, SLC2A8, SLC2A9, SLC31A1, SLC35E2A, SLC35E2B, SLC35H1, SLC38A3, SLC3A1, SLC3A2, SLC46A3, SLC47A1, SLC47A2, SLC49A4, SLC51B, SLC52A3, SLC5A8, SLC67A2, SLC6A3,
SLC6A6, SLC6A8, SLC7A7, SLC7A9, SLCO2A1, SMG1, SMOX, SNRNP70, SOAT2, SOCS3, SOCS7, SOSTDC1, SPARC, SPATA2, SPATS2L, SPHK1, SPINK1, SPP1, SPTA1, SRC, SRR, SSBP2, STAT1, STAT2, STAT3,
STK10, STK17B, STK38L, STX3, STX7, STXBP1, SUCO, SULT2B1, SURF4, SUSD6, SYCN, SYNE2, SYNPO, SYT12, SYT7, SYTL2, TAP1, TAP2, TCF23, TEPSIN, TFF2, TFIP11, TGFBI, TGOLN2, TM6SF2,
TMC5, TMC7, TMEM120A, TMEM140, TMEM150A, TMEM164, TMEM214, TNFAIP1, TNFAIP3, TNFRSF12A, TNFRSF21, TNFSF13B, TOLLIP, TRADD, TRIM16, TRIM16L, TRIM25, TRIM26, TRIM34, TRIM8, TRIO, TRIOBP, TRPM5, TRPM7, TTC39A,
TTC39B, TYMP, UBFD1, UBL5, UGCG, UGP2, UNC5B, UPP1, URGCP, USP18, USP41P, VAMP5, VAPB, VAT1, VPS41, VPS52, VTN, WBP2, WFS1, WNT5A, XDH, ZBP1, ZNF467, ZNF652, ZSCAN21,
ZYX

Set: PMC7672319-mmc1.xlsx-WNTorFZD MSigDB62 unrestricted-FEVR CTNNB1 TARGETS UP
Study: PMC7672319
